Compound: 1-Naphthylpiperazine
Species: Homo sapiens
Database: DSigDB
Evidence: ChEMBL activity

Targets (3):
- CYP1A2 (cytochrome P450 family 1 subfamily A member 2): AC50 10000.0 nM
- CYP2D6 (cytochrome P450 family 2 subfamily D member 6 (gene/pseudogene)): AC50 15848.9 nM; Potency 15848.9 nM
- EHMT2 (euchromatic histone lysine methyltransferase 2): Potency 16833.6 nM
